Yeats2 (YEATS domain containing 2)
Mus musculus, RegNetwork

Targets (11):
Dr1, Kat14, Kat2a, Kat2b, Map3k7, Mbip, Nphp4, Pole4, Sgf29, Tfcp2l1, Zzz3
